Set: hsa-miR-3151
Species: Homo sapiens
Database: Harmonizome dataset TargetScan Predicted Conserved microRNA Targets
Link: http://www.targetscan.org/cgi-bin/targetscan/vert_70/targetscan.cgi?mirg=hsa-miR-3151
Set type: microRNA
Association: target gene-microRNA associations predicted using conserved miRNA seed sequences
Measurement: association by computational motif search

Genes (146):
- ABCE1 (ATP binding cassette subfamily E member 1)
- C1orf122 (chromosome 1 open reading frame 122)
- RBCK1 (RANBP2-type and C3HC4-type zinc finger containing 1)
- DMKN (dermokine)
- PCSK1N (proprotein convertase subtilisin/kexin type 1 inhibitor)
- LIMD2 (LIM domain containing 2)
- C9orf50 (chromosome 9 open reading frame 50)
- NTN1 (netrin 1)
- ZC3H12C (zinc finger CCCH-type containing 12C)
- FAM163A (family with sequence similarity 163 member A)
- SMARCD1 (SWI/SNF related BAF chromatin remodeling complex subunit D1)
- C10orf62 (chromosome 10 open reading frame 62)
- TIMM17B (translocase of inner mitochondrial membrane 17B)
- PLEKHG6 (pleckstrin homology and RhoGEF domain containing G6)
- RTN3 (reticulon 3)
- HNRNPA0 (heterogeneous nuclear ribonucleoprotein A0)
- GDF11 (growth differentiation factor 11)
- F5 (coagulation factor V)
- TRARG1 (trafficking regulator of GLUT4 (SLC2A4) 1 (gene/pseudogene))
- SMTNL2 (smoothelin like 2)
- PRKAB2 (protein kinase AMP-activated non-catalytic subunit beta 2)
- TPM4 (tropomyosin 4)
- RAB3B (RAB3B, member RAS oncogene family)
- GRB7 (growth factor receptor bound protein 7)
- GOT1 (glutamic-oxaloacetic transaminase 1)
- SEPTIN3 (septin 3)
- PITPNM1 (phosphatidylinositol transfer protein membrane associated 1)
- B4GALT7 (beta-1,4-galactosyltransferase 7)
- MTHFR (methylenetetrahydrofolate reductase)
- FAM43B (family with sequence similarity 43 member B)
- CCDC9 (coiled-coil domain containing 9)
- PDLIM2 (PDZ and LIM domain 2)
- INPP5A (inositol polyphosphate-5-phosphatase A)
- EBF4 (EBF transcription factor 4)
- FBXO41 (F-box protein 41)
- MYO15A (myosin XVA)
- SLC12A1 (solute carrier family 12 member 1)
- CAMTA2 (calmodulin binding transcription activator 2)
- TSPYL2 (TSPY like 2)
- PTMS (parathymosin)
- EMX1 (empty spiracles homeobox 1)
- NAGA (alpha-N-acetylgalactosaminidase)
- OSGIN2 (oxidative stress induced growth inhibitor family member 2)
- CHRM1 (cholinergic receptor muscarinic 1)
- CADM1 (cell adhesion molecule 1)
- SPMIP8 (sperm microtubule inner protein 8)
- HOXB5 (homeobox B5)
- ARFGEF3 (ARFGEF family member 3)
- RAB36 (RAB36, member RAS oncogene family)
- USP42 (ubiquitin specific peptidase 42)
- DAGLA (diacylglycerol lipase alpha)
- PHF19 (PHD finger protein 19)
- SPRYD4 (SPRY domain containing 4)
- GTPBP2 (GTP binding protein 2)
- RANBP10 (RAN binding protein 10)
- SMC2 (structural maintenance of chromosomes 2)
- SAP30BP (SAP30 binding protein)
- NUMBL (NUMB like endocytic adaptor protein)
- SLC17A7 (solute carrier family 17 member 7)
- INPP5B (inositol polyphosphate-5-phosphatase B)
- SLCO3A1 (solute carrier organic anion transporter family member 3A1)
- KIRREL1 (kirre like nephrin family adhesion molecule 1)
- ARHGAP19 (Rho GTPase activating protein 19)
- FLOT2 (flotillin 2)
- CAMK2G (calcium/calmodulin dependent protein kinase II gamma)
- JOSD1 (Josephin domain containing 1)
- CAMTA1 (calmodulin binding transcription activator 1)
- FZD3 (frizzled class receptor 3)
- PI16 (peptidase inhibitor 16)
- PIK3R2 (phosphoinositide-3-kinase regulatory subunit 2)
- DCAF7 (DDB1 and CUL4 associated factor 7)
- DHH (desert hedgehog signaling molecule)
- NFIX (nuclear factor I X)
- LGALS12 (galectin 12)
- ZBTB22 (zinc finger and BTB domain containing 22)
- TINAGL1 (tubulointerstitial nephritis antigen like 1)
- YAF2 (YY1 associated factor 2)
- TPM3 (tropomyosin 3)
- ZMYND10 (zinc finger MYND-type containing 10)
- MED12 (mediator complex subunit 12)
- NMT2 (N-myristoyltransferase 2)
- FOSL1 (FOS like 1, AP-1 transcription factor subunit)
- SGSM2 (small G protein signaling modulator 2)
- CLCF1 (cardiotrophin like cytokine factor 1)
- KLF12 (KLF transcription factor 12)
- RUNDC3A (RUN domain containing 3A)
- LRFN1 (leucine rich repeat and fibronectin type III domain containing 1)
- PML (PML nuclear body scaffold)
- HAP1 (huntingtin associated protein 1)
- ZNF704 (zinc finger protein 704)
- LMX1B (LIM homeobox transcription factor 1 beta)
- FBXL7 (F-box and leucine rich repeat protein 7)
- CEP85 (centrosomal protein 85)
- LRCH4 (leucine rich repeats and calponin homology domain containing 4)
- PDGFRA (platelet derived growth factor receptor alpha)
- AMD1 (adenosylmethionine decarboxylase 1)
- ARIH2 (ariadne RBR E3 ubiquitin protein ligase 2)
- FAM222B (family with sequence similarity 222 member B)
- SHISA4 (shisa family member 4)
- CEP170B (centrosomal protein 170B)
- AGAP2 (ArfGAP with GTPase domain, ankyrin repeat and PH domain 2)
- ZSWIM5 (zinc finger SWIM-type containing 5)
- PAGR1 (PAXIP1 associated glutamate rich protein 1)
- AMOTL1 (angiomotin like 1)
- GIT1 (GIT ArfGAP 1)
- CYP26B1 (cytochrome P450 family 26 subfamily B member 1)
- TMEM132B (transmembrane protein 132B)
- KLLN (killin, p53 regulated DNA replication inhibitor)
- TCF7 (transcription factor 7)
- POLR2J3 (RNA polymerase II subunit J3)
- PAPOLG (poly(A) polymerase gamma)
- ARL3 (ARF like GTPase 3)
- CAMK2N2 (calcium/calmodulin dependent protein kinase II inhibitor 2)
- NCBP3 (nuclear cap binding subunit 3)
- ERF (ETS2 repressor factor)
- SLC35F6 (solute carrier family 35 member F6)
- AK1 (adenylate kinase 1)
- ASB13 (ankyrin repeat and SOCS box containing 13)
- IGSF9B (immunoglobulin superfamily member 9B)
- DNAAF9 (dynein axonemal assembly factor 9)
- MSI1 (musashi RNA binding protein 1)
- DOK4 (docking protein 4)
- LMAN2 (lectin, mannose binding 2)
- CRTC1 (CREB regulated transcription coactivator 1)
- CSRNP2 (cysteine and serine rich nuclear protein 2)
- HS3ST4 (heparan sulfate-glucosamine 3-sulfotransferase 4)
- PXN (paxillin)
- SRF (serum response factor)
- CALM3 (calmodulin 3)
- PSKH1 (protein serine kinase H1)
- TRAPPC14 (trafficking protein particle complex subunit 14)
- MED29 (mediator complex subunit 29)
- ZNF747 (zinc finger protein 747)
- CBLN3 (cerebellin 3 precursor)
- MYT1L (myelin transcription factor 1 like)
- CDK16 (cyclin dependent kinase 16)
- MED1 (mediator complex subunit 1)
- ONECUT2 (one cut homeobox 2)
- RBMS2 (RNA binding motif single stranded interacting protein 2)
- B4GALT5 (beta-1,4-galactosyltransferase 5)
- ANKRD52 (ankyrin repeat domain 52)
- MOCS1 (molybdenum cofactor synthesis 1)
- FOXP4 (forkhead box P4)
- RIMBP2 (RIMS binding protein 2)
- SOX12 (SRY-box transcription factor 12)
- NECTIN1 (nectin cell adhesion molecule 1)
